Disease: basal cell nevus syndrome 2
Species: Homo sapiens
Database: GenCC gene-disease validity submissions
Identifier: MONDO:0958189

Genes (1):
- SUFU (SUFU negative regulator of hedgehog signaling): strong (autosomal dominant, G2P) PMID:10522671 PMID:26677003
